Disease: Infantile Obesity
Species: Homo sapiens
Database: DisGeNET, curated associations
UMLS: C4553478
Class: Disease or Syndrome

Associated genes (4):
- APOA1 (apolipoprotein A1): score 0.30; CTD; 1 papers
- CETP (cholesteryl ester transfer protein): score 0.30; CTD; 1 papers
- FTO (FTO alpha-ketoglutarate dependent dioxygenase): score 0.30; CTD; 1 papers
- APOA5 (apolipoprotein A5): score 0.30; CTD; 1 papers
